GO term: glomerulus vasculature development
Species: Sus scrofa
Database: Gene Ontology annotations
Description: The biological process whose specific outcome is the progression of a glomerulus vasculature from an initial condition to its mature state. This process begins with the formation of the glomerulus vasculature and ends with the mature structure. The glomerulus vasculature is composed of the tubule structures that carry blood or lymph in the glomerulus.
Identifier: GO:0072012
Parent terms: is a blood vessel development; is a kidney vasculature development; part of glomerulus development
Child terms with annotated genes: glomerular endothelium development (4); glomerulus vasculature morphogenesis (3); glomerular mesangium development (3); metanephric glomerulus vasculature development (6)
Aspect: biological process
Evidence codes: IEA electronic annotation

Genes annotated directly (1):
- HES1 (hes family bHLH transcription factor 1): involved in, IEA

Further genes annotated to more specific terms (10):
AQP1, CD34, EDN1, EDNRA, NOTCH1, OSR1, PDGFRA, PDGFRB, PECAM1, TCF21
